nephrotic syndrome type 20
Homo sapiens, Alliance of Genome Resources disease annotations

A familial nephrotic syndrome that has material basis in X-linked renal disorder characterized by onset of steroid-resistant nephrotic syndrome and proteinuria in the first years of life in affected males.

Identifier: DOID:0070357
Synonyms: NPHS20; TBC1D8B-RELATED CONDITION
Parent terms: is a familial nephrotic syndrome
Evidence codes: IAGP association of genotype and phenotype; IEA electronic annotation

Associated genes (4):
- TBC1D8B (TBC1 domain family member 8B): implicated via orthology, IEA based on Tbc1d8-9 (Dme), Tbc1d8b (Mmu) | implicated, IAGP
- TBC1D9 (TBC1 domain family member 9): implicated via orthology, IEA based on Tbc1d8-9 (Dme)
- TBC1D9B (TBC1 domain family member 9B): implicated via orthology, IEA based on Tbc1d8-9 (Dme)
- TBC1D8 (TBC1 domain family member 8): implicated via orthology, IEA based on Tbc1d8-9 (Dme)
